Organism: Mus musculus
Source: miEAA, NPInter mature

microRNAs (12):
- mmu-miR-183-3p
- mmu-miR-1934-5p
- mmu-miR-6240
- mmu-miR-149-5p
- mmu-miR-193a-3p
- mmu-miR-182-5p
- mmu-miR-429-3p
- mmu-miR-186-3p
- mmu-miR-1952
- mmu-miR-468-3p
- mmu-miR-193b-3p
- mmu-miR-702-3p

microRNA set: Vdac1
